Set: PMC8247203-12894 2021 856 MOESM1 ESM.docx-1-Up-regulated Genes Good Prognosis HR 1 Quadratic Down Genes 2
Species: Homo sapiens
Database: Enrichr library Rummagene signatures
Study: PMC8247203
Set type: gene sets mined from supplementary tables of open-access papers
Resource: https://rummagene.com/

Labelled up (12):
- CCL2 (C-C motif chemokine ligand 2)
- CLDN4 (claudin 4)
- EGR3 (early growth response 3)
- GADD45B (growth arrest and DNA damage inducible beta)
- GEM (GTP binding protein overexpressed in skeletal muscle)
- HAS2 (hyaluronan synthase 2)
- ID2 (inhibitor of DNA binding 2)
- KLF4 (KLF transcription factor 4)
- RHOB (ras homolog family member B)
- RND3 (Rho family GTPase 3)
- SLC2A14 (solute carrier family 2 member 14)
- SLC2A3 (solute carrier family 2 member 3)
